# Pelvic peritoneal adhesions, female (postoperative) (postinfection)

Organism: Homo sapiens
Source: Enrichr library PheWeb 2019
Set type: genes mapped to variants associated with a trait
Resource: http://pheweb.sph.umich.edu/

Genes (11):
- CYGB (cytoglobin)
- SLC44A3 (solute carrier family 44 member 3)
- LINC02901 (long independently transcribed non-coding RNA 2901)
- ROBO2 (roundabout guidance receptor 2)
- RP11-432B6.3
- LRRC4C (leucine rich repeat containing 4C)
- ARL14 (ARF like GTPase 14)
- CLSTN2 (calsyntenin 2)
- GABBR2 (gamma-aminobutyric acid type B receptor subunit 2)
- RSPH3 (radial spoke head 3)
- IFT80 (intraflagellar transport 80)
